GO term: centromere clustering at the mitotic interphase nuclear envelope
Species: Dictyostelium discoideum
Database: Gene Ontology annotations
Description: The process in which chromatin, or kinetochores are anchored to the nuclear envelope. This process involves the microtubule cytoskeleton, and nuclear tethering factors and is responsible for the Rabl-like configuration of chromosomes in the interphase nuclei.
Identifier: GO:0072766
Synonyms: kinetochore clustering at the old mitotic spindle pole body
Parent terms: is a chromosome attachment to the nuclear envelope; is a centromere clustering; is a mitotic cell cycle process
Aspect: biological process
Evidence codes: IDA direct assay

Genes annotated directly (1):
- cdk1 (CDC2 subfamily protein kinase): involved in, IDA PMID:39329697
